TG(20:1(11Z)/20:5(5Z,8Z,11Z,14Z,17Z)/20:4(8Z,11Z,14Z,17Z))
Homo sapiens, Harmonizome dataset HMDB Metabolites of Enzymes

Link: http://www.hmdb.ca/metabolites/HMDB50808
Set type: metabolite
Association: protein-metabolite associations by manual literature curation
Measurement: association by literature curation

Genes (34):
DGAT2 PNPLA3 CETP LIPE APOA5 MOGAT3 SLC27A1 DGAT1 LIPA CPT1A APOB CPT2 APOA1 CPT1B LIPF CD36 MOGAT1 CES1 PNPLA4 APOE MOGAT2 PNLIPRP1 CEL MGLL APOC3
LPL PNLIPRP2 P4HB MTTP PLB1 PNLIP LIPG APOA4 LIPC
